Myxoma virus (strain Lausanne): curated Gene Ontology annotations
Source: UniProt-GOA
Evidence codes: EXP inferred from experiment; IMP mutant phenotype; IPI physical interaction; ISS sequence or structural similarity

symbiont-mediated suppression of host apoptosis (biological process, GO:0033668)
- m005R (Ankyrin repeat domain-containing protein M-T5): involved in, IMP PMID:8676463

5'-3' RNA polymerase activity (molecular function, GO:0034062)
- OPG103 (DNA-directed RNA polymerase 21 kDa subunit): enables, ISS

ATP hydrolysis activity (molecular function, GO:0016887)
- OPG084 (RNA helicase NPH-II): enables, ISS

methyltransferase cap1 activity (molecular function, GO:0004483)
- OPG102 (Cap-specific mRNA (nucleoside-2'-O-)-methyltransferase): enables, ISS

protein binding (molecular function, GO:0005515)
- m005R: enables, IPI with UniProtKB:Q13616 (occurs in nucleus) PMID:16051867; enables, IPI with UniProtKB:P31749 PMID:16537421

host cell mitochondrion (cellular component, GO:0033650)
- m011L (Apoptosis regulator M11L): located in, EXP PMID:16414991
